# carbamoyl-phosphate synthase (glutamine-hydrolyzing) activity

Organism: Arabidopsis thaliana
Source: Gene Ontology annotations
Aspect: molecular function
Evidence codes: IBA biological aspect of ancestor; IDA direct assay; IEA electronic annotation

Catalysis of the reaction: hydrogencarbonate + L-glutamine + 2 ATP + H2O = carbamoyl phosphate + L-glutamate + 2 ADP + phosphate + 2 H+.

Genes annotated directly (3):
- CARA (carbamoyl phosphate synthetase A): enables, IDA PMID:21265888; IEA
- CARB (carbamoyl phosphate synthetase B): enables, IDA PMID:21265888; IEA
- PYRB (PYRIMIDINE B): contributes to, IBA

Identifier: GO:0004088
Synonyms: carbamoyl phosphate synthase (glutamine-hydrolyzing) activity
Parent terms: is a carbon-nitrogen ligase activity, with glutamine as amido-N-donor
